LHX8 (LIM homeobox 8)
Homo sapiens, ChEA3 tissue library, ovary

Content: genes co-expressed with the factor in samples of this tissue

Co-expressed genes (300):
HGF, RP11-776K3.1, MMRN1, SGCZ, TYRP1, LBX1, AC055876.1, SYPL2, CALHM4, ANO3, ARMC9, HMGB3P18, RP11-12A20.12, HOXB9, TEX15, PRSS3P4, AC010091.1, DDX43P3, SATB1, AC092013.1, HTR2B, PLPPR3, VMO1, AC006026.9, SOCS2,
AP000648.6, RP11-578F21.10, NR2F1, CTD-2160D9.1, RIPPLY2, HTR1F, SIX1, SUN3, RP11-323I15.3, MAB21L2, TBX2, CXXC4, TRBV26OR9-2, GLI1, NF1P8, CXADRP3, COLGALT2, GNG8, UBTFL10, RP11-666A1.4, TDRD3, RBM17P4, RERGL, DLX1, HOXC10,
DLX2, FERMT2, CDC42EP5, CDC50B, LIN28B, MEIOB, CTD-2126E3.5, PBX3, AC104451.2, SPRY2, NES, RP11-810K23.10, PAX9, HOXC6, RPS26P4, CNNM1, RP11-459D22.1, FBP2, RP11-669B18.1, RP11-485O14.1, PGPEP1L, CTC-260E6.2, HOXB5, KAZALD1, PLA2G3,
RP11-846F4.11, PWWP2AP1, MSX2P1, MAB21L1, CBX8, PRSS16, RBM17P1, FGF21, CFH, DKKL1, MEF2B, RNASEH1P1, PCOLCE, PLPP7, RP11-206L10.17, RP11-810K23.9, CH17-262O2.1, GJA1, CYSLTR2, FOXN4, BAGE5, EPOP, UNC93B2, TWIST1, ARF4P4,
RP11-494O16.3, RNASEH1P2, SPANXN2, GFY, ABCD2, RP11-746P2.3, RP11-589M4.4, NAP1L3, HNRNPCP2, NCAM2, ELOVL4, UTF1, AC243734.1, TERF1P2, CIMAP1D, GCG, FZD8, EIF3F, NAALAD2, RP11-763B22.11, RPS4XP3, HOXB6, FGFBP3, CPT1C, PTH2,
JAM3, GTF2IP22, SHISAL2B, PTCH1, ANKRD34A, RSU1, RP11-17M15.2, GNPNAT1, MSRB3, DDR2, ADGRF5P2, TBX1, ATP8B2, CCDC8, SH3BGR, FGF7P1, RDH10, OR4K7P, UGT3A2, NME4, LINC00265-3P, CCND2, IGF2BP1, SCML2, FREM2,
ITPKA, LIPG, HBQ1, CHD1L, PDE4DIPP1, ARMCX2, BRINP3, NANOGP8, RP11-746P2.5, SOX8, RP11-1134I14.4, ARMC12, CCR1, C2CD4C, DPPA3P3, ADAM11, HOXB8, PEBP1P1, FOLH1B, RP11-157L3.9, ADAMTS20, MTND4P24, RSAD1, SLC10A4, FOXO1B,
ZAR1, RBPMS2, HNRNPABP1, SLC25A21, GSTM3P1, RP11-746M1.2, HBZ, PRKD3, HOXC8, OR7E154P, GOLGA8S, HOXB2, SHISA7, AC008694.2, TENM3, RCOR2, ISL2, CH17-248H7.2, CALML6, ABCC6P1, SNX18P5, ROBO1, HNRNPA1, PGBDF, WIF1,
LINC01556, HAPLN1, GTF2H2B, QPCT, EVA1B, SLC9B2, FAM74A3, OR11K1P, SSBP4, FAM27B, RP5-935K16.2, SHC1, TOMM20P4, SERPINF1, ZCCHC3, METAP1D, RP11-328P23.2, RSU1P1, POU1F1, ARHGAP19, COX7BP1, RPS17P11, BAHCC1, AC136616.1, GPHRA,
RP4-706A16.3, WDR17, RAB34, CTC-338M12.13, CYCSP34, SPATA45, SV2A, HNRNPA1P4, LL0XNC01-240C2.1, RGS21, RP11-1252D15.1, RP11-25I15.1, RP11-578F21.6, ZDHHC20P1, AC009477.7, MAPK12, RP11-834C11.12, KCNQ2, DIRAS1, TUBB7P, RP11-157L3.6, ZNF692, DUX4L37, UCK2, ITPRIPL1,
HSD17B14, RBFOX2, POGLUT3, SLIT2, PFN4, STARD4, SMARCE1P7, FAM133A, PCK2, PABPC1L, MED15P4, NLGN1, KREMEN2, LTBP4, OR1F1, PCDH15, NTF4, SPRY4, PRSS51, HMGB1P29, SUMO2P12, AMPH, EPHA8, KERA, CGB7,
LLNLF-173C4.2, BANF1P2, TERF1P4, KRT222, SEPTIN14P21, SESN2, HNRNPA1P8, SEPTIN14P8, CTD-2587H24.4, RP11-326C3.16, LMNB1, SLC5A6, FREM1, GPHA2, PFN1P4, GPC5, ISL1, RPSAP72, NAA16, RP11-613F22.7, FHL3, NXF5, LOC102724560, HNRNPA1P71, CALR3
